Organism: Homo sapiens
Source: MSigDB 2026.2.Hs, GO molecular function

Members (19):
SFXN1, SLC1A4, SLC36A1, SLC36A2, SLC36A3, SLC36A4, SLC38A1, SLC38A2, SLC38A3, SLC38A4, SLC38A5, SLC38A7, SLC3A2, SLC6A14, SLC6A15, SLC6A17, SLC6A19, SLC6A6, SLC7A8

Gene set: GOMF_ALANINE_TRANSMEMBRANE_TRANSPORTER_ACTIVITY
alanine transmembrane transporter activity
Exact source: GO:0022858
